LINC02804
Homo sapiens, Enrichr library lncHUB lncRNA Co-Expression

Set type: genes whose expression correlates most with the named gene across public RNA-seq samples
Resource: https://amp.pharm.mssm.edu/lnchub/

Genes (100):
SMIM1, CD2, RPLP2, PTGES3L-AARSD1, SLCO5A1, OXCT2, MZB1, CCL25, CHMP6, NUBP2, C14orf93, ACSF3, LAT, ARL16, DMAP1, ARL6IP4, PPP2R3B, MTRFR, HEXD, CD247, LENG1, OR10R2, PAX1, PVRIG, METTL26,
CHRM4, PNMA8B, NEIL1, CD3E, KREMEN2, MAP2K2, QTGAL, PLTP, C17orf67, RAD9A, FOXN1, PTCRA, SPSB3, SUGP1, CCDC12, C22orf31, PRMT7, PNKP, RPLP1, KRTAP5-10, SEPTIN1, SCN4B, TBATA, WASHC1, PRSS16,
TMEM275, PAXX, SURF2, PSMB11, RHPN1, SNRNP35, CD8B, NEURL2, RNASEH2C, GMFG, GRAP2, FAM240C, CBFA2T3, TFDP3, PET100, TMIGD2, EME2, ADA, MRPL28, TBC1D10C, RPS9, TBX1, PMFBP1, C1QTNF12, LCK,
CD7, GAS6, MEIG1, SLC46A2, CD3D, RPS11, USP20, PIDD1, NAT14, FOXR1, CCS, UBASH3A, C19orf18, GP1BB, PLAC8L1, ZNF692, RPL36, EDF1, CD1B, ATP6AP1L, AARSD1, ZBTB48, CD1A, NTF4, ZAP70
